Organism: Danio rerio
Source: Alliance of Genome Resources disease annotations
Evidence codes: IEA electronic annotation

Associated genes (11):
- si:dkey-233k19.3 (si:dkey-233k19.3): implicated via orthology, IEA based on Dnah11 (Mmu)
- bmp4 (bone morphogenetic protein 4): implicated via orthology, IEA based on Bmp4 (Mmu)
- gata6 (GATA binding protein 6): implicated via orthology, IEA based on GATA6 (Hsa)
- nr1d2b (nuclear receptor subfamily 1, group D, member 2b): implicated via orthology, IEA based on Nr1d2 (Mmu)
- dnah9l (dynein, axonemal, heavy polypeptide 9 like): implicated via orthology, IEA based on Dnah11 (Mmu)
- mks1 (MKS transition zone complex subunit 1): implicated via orthology, IEA based on Mks1 (Mmu)
- glyr1 (glyoxylate reductase 1 homolog (Arabidopsis)): implicated via orthology, IEA based on Glyr1 (Mmu)
- gata4 (GATA binding protein 4): implicated via orthology, IEA based on GATA4 (Hsa)
- ccn1 (cellular communication network factor 1): implicated via orthology, IEA based on Ccn1 (Mmu)
- ift172 (intraflagellar transport 172): implicated via orthology, IEA based on Ift172 (Mmu)
- nr1d2a (nuclear receptor subfamily 1, group D, member 2a): implicated via orthology, IEA based on Nr1d2 (Mmu)

Disease: atrioventricular septal defect
A congenital heart septal defect characterized by an abnormal or inadequate fusion of the superior and inferior endocardial cushions with the mid portion of the atrial septum and the muscular portion of the ventricular septum, thus allowing extra blood to circulate the lungs.
Identifier: DOID:0050651
Synonyms: Atrioventricular Canal Defect; AVCD; AVC defect; AVSD; ECD; endocardial cushion defect
Parent terms: is a ventricular septal defect; is a atrial heart septal defect
